nk2
Homo sapiens, Harmonizome dataset GeneRIF Biological Term Annotations

Set type: biological term
Association: gene-biological term associations from literature-supported statements describing functions of genes
Measurement: association by literature curation

Genes (7):
HGF MIR199A1 TAC1 TACR1 TACR2 TACR3 TMED1
